Organism: Canis lupus familiaris
Source: Gene Ontology annotations
Aspect: molecular function
Evidence codes: IBA biological aspect of ancestor

Genes annotated directly (1):
- SIRT1 (sirtuin 1): enables, IBA

GO term: histone H3K14 deacetylase activity, NAD-dependent
Catalysis of the reaction: histone H3 N6-acetyl-L-lysine (position 14) + NAD+ + H2O = histone H3 L-lysine (position 14) + 2''-O-acetyl-ADP-D-ribose + nicotinamide. This reaction transfers an acetyl group attached to a lysine residue in H3K14 to NAD, producing nicotinamide.
Identifier: GO:0032041
Synonyms: NAD-dependent histone deacetylase activity (H3-K14 specific); NAD-dependent histone H3-K14 deacetylase activity; NAD-dependent histone H3K14 deacetylase activity
Parent terms: is a histone deacetylase activity, NAD-dependent; is a histone H3K deacetylase activity
